Organism: Escherichia coli K-12
Source: Gene Ontology annotations
Aspect: cellular component
Evidence codes: IDA direct assay; IEA electronic annotation

Genes annotated directly (3):
- mtgA (peptidoglycan glycosyltransferase MtgA): located in, IEA
- PBP1Balpha: located in, IEA
- slt (soluble lytic murein transglycosylase): located in, IDA PMID:1885544

Further genes annotated to more specific terms (10):
amiD, gspL, torC, yghE, lpxM, ampD, wecA, metN, torY, ftsX

GO term: peptidoglycan-based cell wall
A protective structure outside the cytoplasmic membrane composed of peptidoglycan (also known as murein), a molecule made up of a glycan (sugar) backbone of repetitively alternating N-acetylglucosamine and N-acetylmuramic acid with short, attached, cross-linked peptide chains containing unusual amino acids. An example of this component is found in Escherichia coli.
Identifier: GO:0009274
Parent terms: is a cell wall
Child terms with annotated genes: Gram-negative-bacterium-type cell wall (10)
